interleukin-1, type I, activating receptor activity
Macaca mulatta, Gene Ontology annotations

Combining with interleukin-1 to initiate a change in cell activity via signaling pathways and mediated by adaptor proteins.

Identifier: GO:0004909
Synonyms: IL-1 type I, activating binding; IL-1 type I, activating receptor; interleukin-1 activating receptor activity; interleukin-1 type I receptor activity
Parent terms: is a interleukin-1 receptor activity
Aspect: molecular function
Evidence codes: IEA electronic annotation

Genes annotated directly (1):
- IL1R1 (interleukin 1 receptor type 1): enables, IEA
